ceratohyal-branchiostegal ray joint
Danio rerio, ZFIN single-gene phenotypes, by affected structure or process

Joint that articulates the ceratohyal and branchiostegal ray bones. Ceratohyal-branchiostegal ray joint is paired.

Identifier: ZFA:0005465
Parent terms: is a joint
Aspect: zebrafish anatomy

Genes whose perturbation gives this phenotype (4):
- mef2ca (myocyte enhancer factor 2ca): (morphology) mef2ca<b631/b631> ZDB-PUB-030304-18
- edn1 (endothelin 1): (morphology) WT + MO1-edn1 ZDB-PUB-030304-18
- furina (furin, paired basic amino acid cleaving enzyme a): (morphology) furina<tg419/tg419> ZDB-PUB-030304-18
- plcb3 (phospholipase C, beta 3 (phosphatidylinositol-specific)): (morphology) plcb3<tg203e/tg203e> ZDB-PUB-030304-18
